Organism: Caenorhabditis elegans
Source: Gene Ontology annotations
Aspect: biological process
Evidence codes: IBA biological aspect of ancestor; ISS sequence or structural similarity

Genes annotated directly (2):
- adm-4 (Disintegrin and metalloproteinase domain-containing protein 17 homolog): involved in, IBA; ISS PMID:16197940
- sup-17 (Disintegrin and metalloproteinase domain-containing protein 10 homolog): involved in, IBA; ISS PMID:9428412

Genes annotated directly: involved in, IBA (7):
- F27D9.13 (VWFA domain-containing protein)
- adm-2 (Disintegrin and metalloproteinase domain-containing protein adm-2)
- sel-12 (Presenilin sel-12)
- hop-1 (Presenilin hop-1)
- unc-71 (Disintegrin and metalloproteinase domain-containing protein unc-71)
- spe-4 (Presenilin spe-4)
- F27D9.7 (Peptidase M12B domain-containing protein)

GO term: membrane protein ectodomain proteolysis
The proteolytic cleavage of transmembrane proteins and release of their ectodomain (extracellular domain).
Identifier: GO:0006509
Synonyms: ectodomain cleavage
Parent terms: is a membrane protein proteolysis
